GO term: lateral plasma membrane
Species: Macaca mulatta
Database: Gene Ontology annotations
Description: The portion of the plasma membrane at the lateral side of the cell. In epithelial cells, lateral plasma membranes are on the sides of cells which lie at the interface of adjacent cells.
Identifier: GO:0016328
Parent terms: is a cellular anatomical structure; part of plasma membrane
Aspect: cellular component
Evidence codes: IBA biological aspect of ancestor; IEA electronic annotation; ISS sequence or structural similarity

Genes annotated directly (5):
- ACTN1 (actinin alpha 1): located in, ISS
- EPCAM (epithelial cell adhesion molecule): located in, IEA; ISS | is active in, IBA
- MTCL1 (microtubule crosslinking factor 1): is active in, IBA
- OMA1 (OMA1 zinc metallopeptidase): located in, ISS
- TBCD (tubulin folding cofactor D): is active in, IBA | located in, IEA

Genes annotated directly: located in, IEA (51):
- SLC26A5 (solute carrier family 26 member 5)
- IQGAP3 (IQ motif containing GTPase activating protein 3)
- POPDC1 (popeye domain cAMP effector 1)
- ATP1A1 (ATPase Na+/K+ transporting subunit alpha 1)
- ATP1B1 (ATPase Na+/K+ transporting subunit beta 1)
- ITGB1 (integrin subunit beta 1)
- CLDN3 (claudin 3)
- VANGL1 (VANGL planar cell polarity protein 1)
- SLC12A2 (solute carrier family 12 member 2)
- PTPRO (protein tyrosine phosphatase receptor type O)
- CORO1C (coronin 1C)
- DVL1 (dishevelled segment polarity protein 1)
- ANXA9 (annexin A9)
- MPP4 (MAGUK p55 scaffold protein 4)
- CLDN15 (claudin 15)
- NSG1 (neuronal vesicle trafficking associated 1)
- VANGL2 (VANGL planar cell polarity protein 2)
- ATP1B2 (ATPase Na+/K+ transporting subunit beta 2)
- CLDN7 (claudin 7)
- KCNB1 (potassium voltage-gated channel subfamily B member 1)
- MARK2 (microtubule affinity regulating kinase 2)
- DVL2 (dishevelled segment polarity protein 2)
- SLC6A9 (solute carrier family 6 member 9)
- ATP6V1B1 (ATPase H+ transporting V1 subunit B1)
- SLC16A1 (solute carrier family 16 member 1)
- APC (APC regulator of WNT signaling pathway)
- GNA12 (G protein subunit alpha 12)
- FZD3 (frizzled class receptor 3)
- SLC16A3 (solute carrier family 16 member 3)
- ANXA1 (annexin A1)
- MYO1C (myosin IC)
- RAB13 (RAB13, member RAS oncogene family)
- SCN5A (sodium voltage-gated channel alpha subunit 5)
- CLDN12 (claudin 12)
- MYO1A (myosin IA)
- ANK3 (ankyrin 3)
- SPTAN1 (spectrin alpha, non-erythrocytic 1)
- NKD2 (NKD inhibitor of WNT signaling pathway 2)
- ABCC1 (ATP binding cassette subfamily C member 1)
- SLC26A7 (solute carrier family 26 member 7)
- DLG1 (discs large MAGUK scaffold protein 1)
- SLC22A1 (solute carrier family 22 member 1)
- CLDN1 (claudin 1)
- GJA1 (gap junction protein alpha 1)
- AXIN1 (axin 1)
- SLC30A5 (solute carrier family 30 member 5)
- PPP2R1A (protein phosphatase 2 scaffold subunit Aalpha)
- CDH1 (cadherin 1)
- CTNNB1 (catenin beta 1)
- MPP7 (MAGUK p55 scaffold protein 7)
- ERBB3 (erb-b2 receptor tyrosine kinase 3)
